Kinase: CaMKIdelta
Species: Homo sapiens
Database: KEA3, NetworKIN library
Content: substrates predicted by NetworKIN

Predicted substrates (6):
NOTCH2, CAMK2D, CDC123, JAZF1, KCNK2, CAMK1D
